Organism: Candida parapsilosis CDC317
Source: Gene Ontology annotations
Aspect: molecular function
Evidence codes: IEA electronic annotation

Genes annotated directly (1):
- GCN5: enables, IEA

GO term: histone H3K9 acetyltransferase activity
Catalysis of the reaction: acetyl-CoA + histone H3 L-lysine (position 9) = CoA + histone H3 N6-acetyl-L-lysine (position 9).
Identifier: GO:0043992
Synonyms: histone acetylase activity (H3-K9 specific); histone acetyltransferase activity (H3-K9 specific); histone H3-K9 acetyltransferase activity; histone lysine N-acetyltransferase activity (H3-K9 specific)
Parent terms: is a histone H3 acetyltransferase activity
